# hereditary spastic paraplegia 87

Organism: Xenopus laevis
Source: Alliance of Genome Resources disease annotations
Evidence codes: IEA electronic annotation

A hereditary spastic paraplegia characterized by infantile or early childhood onset of lower limb spasticity that has material basis in homozygous or compound heterozygous mutation in the TMEM63C gene on chromosome 14q24.3.

Associated genes (1):
- tmem63c.L (transmembrane protein 63C L homeolog): implicated via orthology, IEA based on TMEM63C (Hsa)

Identifier: DOID:0070456
Synonyms: autosomal recessive spastic paraplegia 87; SPG87
Parent terms: is a autosomal recessive disease; is a hereditary spastic paraplegia
